nucleotide-binding oligomerization domain containing 2 signaling pathway
Rattus norvegicus, Gene Ontology annotations

The series of molecular signals initiated by the binding of a ligand (such as a bacterial peptidoglycan) to a cytoplasmic nucleotide-binding oligomerization domain containing 2 (NOD2) protein receptor, and ending with regulation of a downstream cellular process.

Identifier: GO:0070431
Synonyms: NOD2 signaling pathway; nucleotide-binding oligomerization domain containing 2 signalling pathway
Parent terms: is a nucleotide-binding domain, leucine rich repeat containing receptor signaling pathway
Aspect: biological process
Evidence codes: IEA electronic annotation; ISO sequence orthology; ISS sequence or structural similarity

Genes annotated directly (10):
- Lacc1 (laccase domain containing 1): involved in, ISO
- Irgm (immunity-related GTPase M): involved in, ISO
- Nod2 (nucleotide-binding oligomerization domain containing 2): acts upstream of or within, ISO | involved in, ISO
- Irf5 (interferon regulatory factor 5): involved in, IEA; ISO
- Inava (innate immunity activator): involved in, IEA; ISO
- Otulin (OTU deubiquitinase with linear linkage specificity): involved in, ISO
- Rela (RELA proto-oncogene, NF-kB subunit): acts upstream of or within, ISO
- Ripk2 (receptor-interacting serine-threonine kinase 2): acts upstream of or within, ISO | involved in, IEA; ISO
- Nfkbia (NFKB inhibitor alpha): acts upstream of or within, ISO
- Xiap (X-linked inhibitor of apoptosis): involved in, ISS; ISO
